Phenotype: abnormal cerebral cortex lamination
Species: Mus musculus
Database: Mouse Genome Informatics, Mammalian Phenotype annotations of single-gene genotypes
Description: any anomaly in the pattern of the layers of the cerebral cortex
Identifier: MP:0000790
Synonyms: abnormal cerebral cortex laminar structure; abnormal cerebral cortex stratification; abnormal stratification in cerebral cortex; abnormal stratification in neocortex
Parent terms: is a abnormal cerebral cortex layer morphology
Child terms with annotated genes: delaminated cerebral cortex (1)

Genes whose perturbation gives this phenotype (41):
- Apc2 (APC regulator of WNT signaling pathway 2): Apc2<tm1Mno>/Apc2<tm1Mno> PMID:22573669
- Arhgap35 (Rho GTPase activating protein 35): Arhgap35<tm1Jset>/Arhgap35<tm1Jset> PMID:11044403
- Bicd2 (BICD cargo adaptor 2): Bicd2<tm1.1Hgrd>/Bicd2<tm1.1Hgrd> PMID:24614806
- Bloc1s2 (biogenesis of lysosomal organelles complex-1, subunit 2): Bloc1s2<tm1Wli>/Bloc1s2<tm1Wli> PMID:27719760
- Braf (B-Raf proto-oncogene, serine/threonine kinase): Braf<tm1(ARAF)Urr>/Braf<tm1(ARAF)Urr> PMID:16980614
- Cdk5 (cyclin dependent kinase 5): Cdk5<tm1Kul>/Cdk5<tm1Kul> PMID:8855328
- Cdk5r1 (cyclin dependent kinase 5, regulatory subunit 1): Cdk5r1<tm1Ivi>/Cdk5r1<tm1Ivi> PMID:14627648; Cdk5r1<tm1Lht>/Cdk5r1<tm1Lht> PMID:20832057
- Chmp1a (charged multivesicular body protein 1A): Chmp1a<Gt(XC472)Byg>/Chmp1a<Gt(XC472)Byg> PMID:30044992
- Clcn7 (chloride channel, voltage-sensitive 7): Clcn7<tm1.1Lex>/Clcn7<tm1.1Lex> PMID:20448277
- Csmd3 (CUB and Sushi multiple domains 3): Csmd3<em1Yawa>/Csmd3<em1Yawa> PMID:35245678
- Dab1 (disabled 1): Dab1<tm5Cpr>/Dab1<tm5Cpr> PMID:18981215; Dab1<tm6Cpr>/Dab1<tm6Cpr> PMID:18981215; Dab1<tm1Cpr>/Dab1<tm6Cpr> PMID:18981215; 2 more
- Fgf13 (fibroblast growth factor 13): Fgf13<em1Xuzh>/Y PMID:34184986
- Fgf2 (fibroblast growth factor 2): Fgf2<tm1Bas>/Fgf2<tm1Bas> PMID:9576942; Fgf2<tm1Zllr>/Fgf2<tm1Zllr> PMID:9687490
- Fkrp (fukutin related protein): Fkrp<tm1Itl>/Fkrp<tm1Itl> PMID:20675713
- Foxc1 (forkhead box C1): Foxc1<tm1Blh>/Foxc1<tm1Blh> PMID:19879845; Foxc1<hith>/Foxc1<hith> PMID:19879845; Foxc1<hith>/Foxc1<tm1Blh> PMID:19879845
- Fubp1 (far upstream element (FUSE) binding protein 1): Fubp1<tm1.1Dlev>/Fubp1<tm1.1Dlev> PMID:26774856
- Fyn (Fyn proto-oncogene, Src family tyrosine kinase): Fyn<tm1Yik>/Fyn<tm1Yik> PMID:15073522
- Gatad2b (GATA zinc finger domain containing 2B): Gatad2b<tm1a(EUCOMM)Hmgu>/Gatad2b<tm1a(EUCOMM)Hmgu> PMID:38238293; Gatad2b<tm1a(EUCOMM)Hmgu>/Gatad2b<+> PMID:38238293
- Gli3 (GLI-Kruppel family member GLI3): Gli3<Pdn>/Gli3<Pdn> PMID:2323034
- Hnrnpa3 (heterogeneous nuclear ribonucleoprotein A3): Hnrnpa3<em1Ionsz>/Hnrnpa3<em1Ionsz> PMID:32321712
- Hspa5 (heat shock protein family A (Hsp70) member 5): Hspa5<baffled>/Hspa5<baffled> PMID:22821687
- Id4 (inhibitor of DNA binding 4): Id4<tm1Fsky>/Id4<tm1Fsky> PMID:15882580
- Kif2a (kinesin family member 2A): Kif2a<tm1Noh>/Kif2a<tm1Noh> PMID:12887924
- Lmnb1 (lamin B1): Lmnb1<tm1Yxz>/Lmnb1<tm1Yxz> PMID:22116031; Lmnb1<tm2Sgy>/Lmnb1<tm2Sgy> PMID:23650370
- Lmnb2 (lamin B2): Lmnb2<tm1Ccof>/Lmnb2<tm1Ccof> PMID:20145110; Lmnb2<tm1Yxz>/Lmnb2<tm1Yxz> PMID:22116031
- Marveld1 (MARVEL (membrane-associating) domain containing 1): Marveld1<tm1.2Liy>/Marveld1<tm1.2Liy> PMID:30250269
- Pafah1b1 (platelet-activating factor acetylhydrolase, isoform 1b, subunit 1): Pafah1b1<tm1Awb>/Pafah1b1<tm2Awb> PMID:9697693; Pafah1b1<tm2.2Awb>/Pafah1b1<+> PMID:9697693; Pafah1b1<tm1Awb>/Pafah1b1<+> PMID:9697693
- Pex2 (peroxisomal biogenesis factor 2): Pex2<tm1Plf>/Pex2<tm1Plf> PMID:9382874
- Pomgnt1 (protein O-linked mannose beta 1,2-N-acetylglucosaminyltransferase): Pomgnt1<Gt(OST179231)Lex>/Pomgnt1<Gt(OST179231)Lex> PMID:16458488
- Psen1 (presenilin 1): Psen1<tm1Shs>/Psen1<tm1Shs> PMID:12391611
- Reln (reelin): Reln<rl-5J>/Reln<rl-5J>; Reln<rl-6J>/Reln<rl-6J>; Reln<rl>/Reln<rl> PMID:7127145; 3 more
- Srrm4 (serine/arginine repetitive matrix 4): Srrm4<tm1b(EUCOMM)Wtsi>/Srrm4<tm1b(EUCOMM)Wtsi> PMID:25838543; Srrm4<tm1b(EUCOMM)Wtsi>/Srrm4<+> PMID:25838543
- Suz12 (SUZ12 polycomb repressive complex 2 subunit): Suz12<tm1Xmir>/Suz12<+> PMID:19535498
- Tmem161b (transmembrane protein 161B): Tmem161b<em1Jgg>/Tmem161b<em1Jgg> PMID:36669109; Tmem161b<em2Jgg>/Tmem161b<em2Jgg> PMID:36669109; Tmem161b<em1Jgg>/Tmem161b<em3Jgg> PMID:36669109; 2 more
- Top2b (topoisomerase (DNA) II beta): Top2b<tm2.1Jcw>/Top2b<tm2.1Jcw> PMID:12773624
- Trp53bp2 (transformation related protein 53 binding protein 2): Trp53bp2<tm1Xlu>/Trp53bp2<tm1Xlu> PMID:20619750
- Ttl (tubulin tyrosine ligase): Ttl<tm1Wehl>/Ttl<tm1Wehl> PMID:15899979
- Tubg1 (tubulin, gamma 1): Tubg1<tm2.1Ics>/Tubg1<+> PMID:31086189
- Usp22 (ubiquitin specific peptidase 22): Usp22<tm1a(KOMP)Wtsi>/Usp22<tm1a(KOMP)Wtsi> PMID:26431380
- Vcp (valosin containing protein): Vcp<tm1.1Hiok>/Vcp<+> PMID:34130995
- Wdfy3 (WD repeat and FYVE domain containing 3): Wdfy3<disc>/Wdfy3<disc> PMID:25198012; Wdfy3<tm1a(KOMP)Mbp>/Wdfy3<tm1a(KOMP)Mbp> PMID:25198012

Further genes annotated to more specific terms (1):
Col4a1
